Gene list: abnormal lateral plate mesoderm morphology
Species: Mus musculus (genes given as human orthologs)
Database: Harmonizome dataset MPO Gene-Phenotype Associations
Description: any structural anomaly of the portion of the middle of the three primary germ layers of the embryo that resides on the periphery of the embryo, is continuous with the extra-embryonic mesoderm, splits into two layers enclosing the intra-embryonic coelom, and gives rise to body wall structures (Mammalian Phenotype Ontology, MP_0010117)
Link: http://www.informatics.jax.org/searches/Phat.cgi?id=MP:0010117
Set type: phenotype
Association: gene-phenotype associations from phenotyping studies of knockout mice
Measurement: association by various assays depending on phenotype

Genes (8):
- BMP4 (bone morphogenetic protein 4)
- FGFR1 (fibroblast growth factor receptor 1)
- FN1 (fibronectin 1)
- FOXF1 (forkhead box F1)
- IFT38 (intraflagellar transport 38)
- ISL1 (ISL LIM homeobox 1)
- NODAL (nodal growth differentiation factor)
- VPS41 (VPS41 subunit of HOPS complex)
